Relations of Homo sapiens TBC1D14 in curated interaction databases, through Pathway Commons

TBC1D14 interacts with ATG13 (IntAct) [PMID 22613832]; CENPA (IntAct/BioGRID) [PMID 26496610]; EEF1G (IntAct/BioGRID) [PMID 30021884]; GAB2 (BioGRID) [PMID 33961781]; GRK2 (IntAct/BioGRID) [PMID 28514442, 33961781]; HEPHL1 (IntAct/BioGRID) [PMID 28514442, 33961781]; HNRNPL (BioGRID) [PMID 28611215]; LRRC15 (IntAct/BioGRID) [PMID 28514442, 33961781]; MMGT1 (IntAct/BioGRID) [PMID 30021884]; NXF1 (IntAct/BioGRID) [PMID 32296183]; OCIAD2 (IntAct/BioGRID) [PMID 30021884]; PML (IntAct/BioGRID) [PMID 26496610]; RAB11A (IntAct) [PMID 22613832]; RAB11B (IntAct) [PMID 22613832]; RAB11FIP3 (IntAct) [PMID 22613832]; RNF123 (BioGRID) [PMID 29676528]; SELENBP1 (IntAct/BioGRID) [PMID 28514442, 33961781]; SPARC (IntAct/BioGRID) [PMID 30021884]; TCHH (IntAct/BioGRID) [PMID 28514442]; TFEB (IntAct/BioGRID) [PMID 26496610]; TFRC (IntAct) [PMID 22613832]; TGM4 (BioGRID) [PMID 33961781]; TNIP2 (BioGRID) [PMID 27609421]; TRAPPC1 (IntAct/BioGRID) [PMID 28514442]; TRAPPC10 (IntAct/BioGRID) [PMID 28514442, 33961781].
TBC1D14 interacts with TRAPPC11 (IntAct/BioGRID) [PMID 28514442, 33961781]; TRAPPC12 (IntAct/BioGRID) [PMID 28514442, 33961781]; TRAPPC13 (IntAct/BioGRID) [PMID 28514442, 33961781]; TRAPPC2 (IntAct/BioGRID) [PMID 28514442, 33961781]; TRAPPC2B (IntAct/BioGRID) [PMID 28514442, 33961781]; TRAPPC2L (IntAct/BioGRID) [PMID 28514442, 33961781]; TRAPPC3 (IntAct/BioGRID) [PMID 28514442, 33961781]; TRAPPC4 (IntAct/BioGRID) [PMID 28514442, 33961781]; TRAPPC5 (IntAct/BioGRID) [PMID 28514442, 33961781]; TRAPPC6B (IntAct/BioGRID) [PMID 28514442, 33961781]; TRAPPC8 (IntAct/BioGRID) [PMID 28514442, 33961781]; TRAPPC9 (IntAct/BioGRID) [PMID 28514442, 33961781]; UBE3A (IntAct/BioGRID) [PMID 21900206]; ULK1 (IntAct) [PMID 22613832]; VILL (BioGRID) [PMID 33961781]; VIRMA (BioGRID) [PMID 29507755]; XPO1 (BioGRID) [PMID 26673895]; ZNF418 (BioGRID) [PMID 33961781].